platelet dense granule membrane
Sus scrofa, Gene Ontology annotations

The lipid bilayer surrounding the platelet dense granule.

Identifier: GO:0031088
Parent terms: is a secretory granule membrane; part of platelet dense granule
Aspect: cellular component
Evidence codes: IEA electronic annotation

Genes annotated directly (2):
- ITPR1 (inositol 1,4,5-trisphosphate receptor type 1): located in, IEA
- LAMP2 (lysosomal associated membrane protein 2): located in, IEA
